PMC7136968-EMMM-12-e11466-s004.xlsx-GeneSets-CAF Up - Prostate CAF Vs Prostate Fb - GSE68164 Prostate
Homo sapiens, Enrichr library Rummagene signatures

Study: PMC7136968, GSE68164
Set type: gene sets mined from supplementary tables of open-access papers
Resource: https://rummagene.com/

Labelled up (249):
PRSS3, IGFBP2, EIF1AX, FGF9, SCN2A, BACE2, SCARA3, AMOT, OLFML2A, FAR2, PRSS3P2, PDLIM3, RPS4X, EPHB2, CENPV, MMP23B, FAF1, FOXD2, MYL9, AFAP1L2, WFDC1, SFRP1, TGM2, CSPG4, GNG2,
AK4P3, H2AC18, ST6GAL1, CIB2, CHRDL2, DEPP1, ST3GAL5, SLITRK4, XKR6, SYBU, SLC38A11, KDM5D, SCD, ALDOA, NEURL1B, CKB, CDH6, MEX3B, SNAPC2, EHBP1L1, AUTS2, MMP16, BAIAP2, B4GALNT1, TMEM54,
TBX2, NT5E, CDO1, STAC, MAOB, CCDC74B, STXBP6, RGS4, EPHA6, CACNA1H, COLGALT1, ISG15, ULBP3, TAGLN, SOBP, ADH1A, DPP7, CCDC85C, CTXN1, CFB, KCND2, SYNM, ADGRF5, ABCG1, BEX1,
SACK1D, SLC29A4, PRSS12, LRIG1, CXCL12, ADAM23, MBP, LRRC17, PPP1R12B, SLC44A2, COL11A1, RGS17, GABRA2, ADH1C, KCNS3, ELAPOR2, ULBP1, TKT, LOXL4, GAPDH, NOTCH3, RAMP1, SORBS1, PRUNE2, ALDOC,
GPC4, GUCY1A1, PDLIM5, HSPA2, EIF1AY, CDKN2C, SYT1, CNTNAP3C, HGF, CNTNAP3, PLCE1, TPK1, STING1, KRT19, CDH13, HSD17B6, TMEM158, PLPP2, AHNAK2, PKDCC, GCA, SSTR1, SLC14A1, BEND7, TSPAN8,
KCNK2, PPP2R2B, NLGN4X, ACTA2, CSDC2, KCNH2, ERRFI1, CBLN2, APCDD1, H2AC19, NR3C2, GPSM2, ULBP2, LRFN5, TSC22D1, EDNRA, PLPPR4, CPXM2, NPY, HCLS1, CDA, TUBB3, PTPRF, CRIP2, GALNT13,
TENM3, CAVIN2, TRPC6, MET, COLEC12, NLGN4Y, LMOD1, TSPAN7, PLAU, MYOF, LEF1, NINJ2, SUSD3, PGAP4, CPE, PKM, HOXA5, TWIST1, RNASET2, CCDC136, GTPBP6, PNLDC1, TMEM256, RUNDC3B, FLRT2,
NEFM, ISL1, MEIS2, TMEM100, PCDH10, NES, SCRG1, BAALC, FBXO32, TNC, TGFB3, TMEFF2, PPP1R14A, SMTN, GJC1, MICAL2, UCP2, PHLDA2, PARM1, POSTN, PRSS2, FAM162B, FASN, CCDC3, RBPMS2,
TINAGL1, TNFAIP6, EEF1A2, AK4, SLC8B1, CADPS, DMD, ITPKA, STMN2, INMT, BEX2, KHDRBS3, NRP1, MYBL1, PRR16, CCDC74A, PRSS1, TMEM35A, MOXD1, HTR2B, SERPINA3, FMN2, TCIM, SLC23A2, IL1RAPL1,
STMN3, RASL12, NKX3-2, CNTNAP3B, FAM43A, ALCAM, REEP2, NTNG1, DKK1, EFNB2, PLAT, ADH1B, FOXA2, MALL, HMGA1, AP1S2, HSPB8, PLEKHF1, NT5DC2, RNF144A, ENO2, CDH10, BCHE, FAIM2
